transcription elongation by RNA polymerase II
Homo sapiens, Harmonizome dataset GO Biological Process Annotations 2025

Link: http://amigo.geneontology.org/amigo/term/GO:0006368
Set type: biological process
Association: gene-biological process associations from curated gene annotations
Measurement: association by literature curation

Genes (30):
- ADRM1 (ADRM1 26S proteasome ubiquitin receptor)
- CDC73 (cell division cycle 73)
- CDK9 (cyclin dependent kinase 9)
- CTDP1 (CTD phosphatase 1)
- CTR9 (CTR9 component of Paf1/RNA polymerase II complex)
- DMAP1 (DNA methyltransferase 1 associated protein 1)
- EAF1 (ELL associated factor 1)
- ELL3 (elongation factor for RNA polymerase II 3)
- ELOF1 (elongation factor 1)
- ELP2 (elongator acetyltransferase complex subunit 2)
- ELP4 (elongator acetyltransferase complex subunit 4)
- ERCC3 (ERCC excision repair 3, TFIIH core complex helicase subunit)
- GLYR1 (glyoxylate reductase 1 homolog)
- GTF2F1 (general transcription factor IIF subunit 1)
- GTF2F2 (general transcription factor IIF subunit 2)
- IWS1 (interacts with SUPT6H, CTD assembly factor 1)
- LEO1 (LEO1 component of Paf1/RNA polymerase II complex)
- PAF1 (PAF1 component of Paf1/RNA polymerase II complex)
- PBRM1 (polybromo 1)
- PCID2 (PCI domain containing 2)
- POLR2I (RNA polymerase II subunit I)
- RTF1 (RTF1 homolog, Paf1/RNA polymerase II complex component)
- SART3 (spliceosome associated factor 3, U4/U6 recycling protein)
- SETD2 (SET domain containing 2, histone lysine methyltransferase)
- SKIC8 (SKI8 subunit of superkiller complex)
- SUPT16H (SPT16 homolog, facilitates chromatin remodeling subunit)
- SUPT4H1 (SPT4 homolog, DSIF elongation factor subunit)
- SUPT5H (SPT5 homolog, DSIF elongation factor subunit)
- SUPT6H (SPT6 homolog, histone chaperone and transcription elongation factor)
- USP15 (ubiquitin specific peptidase 15)
